Phenotype: abnormal dermis papillary layer morphology
Species: Mus musculus
Database: Mouse Genome Informatics, Mammalian Phenotype annotations of single-gene genotypes
Description: any structural anomaly of the more superficial, thin layer of the dermis that interdigitates with the epidermis
Identifier: MP:0009545
Synonyms: abnormal corpus papillary morphology; abnormal papillary layer morphology; abnormal stratum papillare corii morphology; abnormal stratum papillare morphology; abnormal superficial dermis morphology
Parent terms: is a abnormal dermal layer morphology

Genes whose perturbation gives this phenotype (6):
- Gorab (golgin, RAB6-interacting): Gorab<Gt(XG183)Byg>/Gorab<Gt(XG183)Byg> PMID:26967474
- Mpzl3 (myelin protein zero-like 3): Mpzl3<rc>/Mpzl3<rc> PMID:15482472
- Shh (sonic hedgehog signaling molecule): Shh<tm1Amc>/Shh<tm1Amc> PMID:9768360
- Fgfr2 (fibroblast growth factor receptor 2): Fgfr2<tm3Ewj>/Fgfr2<+> PMID:22585574
- Uros (uroporphyrinogen III synthase): Uros<tm2Rjde>/Uros<tm3Rjde> PMID:16532394
- Fbn1 (fibrillin 1): Fbn1<Tsk>/Fbn1<+> PMID:7359004
